Organism: Homo sapiens
Source: miEAA, GO Annotations indirect mature

microRNAs (307):
hsa-let-7b-5p, hsa-miR-1-3p, hsa-miR-103a-2-5p, hsa-miR-106b-5p, hsa-miR-10a-3p, hsa-miR-10a-5p, hsa-miR-10b-5p, hsa-miR-1178-3p, hsa-miR-1180-3p, hsa-miR-1202, hsa-miR-1226-3p, hsa-miR-1227-3p, hsa-miR-124-3p, hsa-miR-125a-3p, hsa-miR-127-5p, hsa-miR-1288-3p, hsa-miR-1297, hsa-miR-1304-3p, hsa-miR-1307-3p, hsa-miR-133a-3p, hsa-miR-133b, hsa-miR-136-5p, hsa-miR-137-3p, hsa-miR-142-3p, hsa-miR-1468-3p,
hsa-miR-149-5p, hsa-miR-152-5p, hsa-miR-153-3p, hsa-miR-155-5p, hsa-miR-15a-5p, hsa-miR-16-5p, hsa-miR-17-5p, hsa-miR-181a-5p, hsa-miR-182-3p, hsa-miR-1827, hsa-miR-183-3p, hsa-miR-185-5p, hsa-miR-186-5p, hsa-miR-188-5p, hsa-miR-18a-3p, hsa-miR-1908-5p, hsa-miR-191-5p, hsa-miR-1913, hsa-miR-1914-5p, hsa-miR-193b-3p, hsa-miR-196a-5p, hsa-miR-197-3p, hsa-miR-199a-5p, hsa-miR-199b-5p, hsa-miR-19a-3p,
hsa-miR-19b-3p, hsa-miR-200c-3p, hsa-miR-203a-3p, hsa-miR-204-5p, hsa-miR-21-5p, hsa-miR-211-5p, hsa-miR-214-3p, hsa-miR-216b-3p, hsa-miR-218-5p, hsa-miR-219b-5p, hsa-miR-221-3p, hsa-miR-222-3p, hsa-miR-2278, hsa-miR-2355-5p, hsa-miR-2467-5p, hsa-miR-26a-5p, hsa-miR-26b-5p, hsa-miR-3123, hsa-miR-3125, hsa-miR-3136-5p, hsa-miR-3141, hsa-miR-3145-3p, hsa-miR-3154, hsa-miR-3158-3p, hsa-miR-3163,
hsa-miR-3166, hsa-miR-3188, hsa-miR-3190-5p, hsa-miR-3194-5p, hsa-miR-3200-5p, hsa-miR-320a-3p, hsa-miR-323b-3p, hsa-miR-324-3p, hsa-miR-324-5p, hsa-miR-326, hsa-miR-329-3p, hsa-miR-330-5p, hsa-miR-331-3p, hsa-miR-335-5p, hsa-miR-338-5p, hsa-miR-340-5p, hsa-miR-342-3p, hsa-miR-34a-3p, hsa-miR-34a-5p, hsa-miR-3606-3p, hsa-miR-361-3p, hsa-miR-361-5p, hsa-miR-3613-3p, hsa-miR-3615, hsa-miR-3617-3p,
hsa-miR-3619-5p, hsa-miR-362-3p, hsa-miR-3650, hsa-miR-3658, hsa-miR-3679-3p, hsa-miR-3691-3p, hsa-miR-371a-5p, hsa-miR-372-5p, hsa-miR-375-3p, hsa-miR-378a-5p, hsa-miR-382-5p, hsa-miR-3914, hsa-miR-3916, hsa-miR-3917, hsa-miR-3925-5p, hsa-miR-3926, hsa-miR-3929, hsa-miR-3934-5p, hsa-miR-3941, hsa-miR-3972, hsa-miR-3975, hsa-miR-412-3p, hsa-miR-421, hsa-miR-423-5p, hsa-miR-4251,
hsa-miR-4279, hsa-miR-4282, hsa-miR-4291, hsa-miR-4302, hsa-miR-4307, hsa-miR-4310, hsa-miR-4316, hsa-miR-4317, hsa-miR-432-5p, hsa-miR-433-5p, hsa-miR-4439, hsa-miR-4446-5p, hsa-miR-4452, hsa-miR-4465, hsa-miR-4468, hsa-miR-4476, hsa-miR-4478, hsa-miR-448, hsa-miR-4497, hsa-miR-4513, hsa-miR-4533, hsa-miR-4536-3p, hsa-miR-4649-3p, hsa-miR-4659a-5p, hsa-miR-4659b-5p,
hsa-miR-4666a-3p, hsa-miR-4675, hsa-miR-4676-5p, hsa-miR-4679, hsa-miR-4688, hsa-miR-4706, hsa-miR-4716-5p, hsa-miR-4729, hsa-miR-4740-3p, hsa-miR-4749-5p, hsa-miR-4755-3p, hsa-miR-4755-5p, hsa-miR-4768-3p, hsa-miR-4776-3p, hsa-miR-4778-3p, hsa-miR-4786-5p, hsa-miR-483-3p, hsa-miR-485-5p, hsa-miR-488-3p, hsa-miR-495-5p, hsa-miR-5002-3p, hsa-miR-5006-3p, hsa-miR-5006-5p, hsa-miR-513a-3p, hsa-miR-513c-3p,
hsa-miR-517-5p, hsa-miR-517a-3p, hsa-miR-517b-3p, hsa-miR-517c-3p, hsa-miR-518d-5p, hsa-miR-518e-5p, hsa-miR-518f-5p, hsa-miR-5193, hsa-miR-5195-5p, hsa-miR-519a-5p, hsa-miR-519b-5p, hsa-miR-519c-5p, hsa-miR-520c-5p, hsa-miR-520g-5p, hsa-miR-522-5p, hsa-miR-523-5p, hsa-miR-526a-5p, hsa-miR-539-5p, hsa-miR-542-3p, hsa-miR-548aa, hsa-miR-548ae-3p, hsa-miR-548ah-3p, hsa-miR-548aj-3p, hsa-miR-548aj-5p, hsa-miR-548am-3p,
hsa-miR-548ao-5p, hsa-miR-548ap-3p, hsa-miR-548aq-3p, hsa-miR-548as-3p, hsa-miR-548at-3p, hsa-miR-548aw, hsa-miR-548ax, hsa-miR-548ay-3p, hsa-miR-548c-3p, hsa-miR-548e-5p, hsa-miR-548f-5p, hsa-miR-548g-5p, hsa-miR-548j-3p, hsa-miR-548p, hsa-miR-548s, hsa-miR-548t-3p, hsa-miR-548x-3p, hsa-miR-548x-5p, hsa-miR-5582-3p, hsa-miR-5585-5p, hsa-miR-5587-5p, hsa-miR-5590-5p, hsa-miR-5680, hsa-miR-5689, hsa-miR-5697,
hsa-miR-575, hsa-miR-583, hsa-miR-589-3p, hsa-miR-590-3p, hsa-miR-597-3p, hsa-miR-603, hsa-miR-605-5p, hsa-miR-609, hsa-miR-610, hsa-miR-6131, hsa-miR-6134, hsa-miR-615-3p, hsa-miR-618, hsa-miR-621, hsa-miR-623, hsa-miR-629-3p, hsa-miR-6500-3p, hsa-miR-6507-5p, hsa-miR-652-3p, hsa-miR-653-3p, hsa-miR-660-3p, hsa-miR-663a, hsa-miR-665, hsa-miR-6743-5p, hsa-miR-6748-5p,
hsa-miR-6754-3p, hsa-miR-6758-3p, hsa-miR-6759-5p, hsa-miR-6772-5p, hsa-miR-6778-3p, hsa-miR-6787-5p, hsa-miR-6790-3p, hsa-miR-6793-5p, hsa-miR-6801-5p, hsa-miR-6808-5p, hsa-miR-6815-3p, hsa-miR-6819-3p, hsa-miR-6821-3p, hsa-miR-6832-3p, hsa-miR-6837-3p, hsa-miR-6843-3p, hsa-miR-6847-3p, hsa-miR-6848-3p, hsa-miR-6849-3p, hsa-miR-6854-3p, hsa-miR-6855-3p, hsa-miR-6857-3p, hsa-miR-6859-5p, hsa-miR-6866-3p, hsa-miR-6867-5p,
hsa-miR-6876-5p, hsa-miR-6877-3p, hsa-miR-6881-3p, hsa-miR-6884-5p, hsa-miR-6890-3p, hsa-miR-6893-5p, hsa-miR-7-1-3p, hsa-miR-7-2-3p, hsa-miR-7109-3p, hsa-miR-711, hsa-miR-7157-5p, hsa-miR-7158-5p, hsa-miR-7160-5p, hsa-miR-744-5p, hsa-miR-761, hsa-miR-764, hsa-miR-769-3p, hsa-miR-7854-3p, hsa-miR-8070, hsa-miR-8485, hsa-miR-873-5p, hsa-miR-877-3p, hsa-miR-877-5p, hsa-miR-922, hsa-miR-92a-3p,
hsa-miR-93-3p, hsa-miR-935, hsa-miR-940, hsa-miR-943, hsa-miR-99a-3p, hsa-miR-99b-3p, hsa-miR-99b-5p

microRNA set: profilin binding (GO:0005522)
